GO term: peptidyl-lysine trimethylation
Species: Xenopus laevis
Database: Gene Ontology annotations
Description: The methylation of peptidyl-lysine to form peptidyl-N6,N6,N6-trimethyl-L-lysine.
Identifier: GO:0018023
Parent terms: is a peptidyl-lysine methylation
Aspect: biological process
Evidence codes: ISS sequence or structural similarity

Genes annotated directly (1):
- atpsckmt.S (ATP synthase c subunit lysine N-methyltransferase S homeolog): acts upstream of or within, ISS
